Set: PMC3047785__F5
Species: Homo sapiens
Database: Harmonizome dataset PFOCR Pathway Figure Associations 2023
Description: CD28 signaling events (Pathway Figure Optical Character Recognition, )
Study: PMC3047785
Link: https://pfocr.wikipathways.org/figures/PMC3047785__F5.html
Set type: pathway

Genes (10):
- BAD (BCL2 associated agonist of cell death)
- CD28 (CD28 molecule)
- CDC42 (cell division cycle 42)
- FLNA (filamin A)
- GRB2 (growth factor receptor bound protein 2)
- LCK (LCK proto-oncogene, Src family tyrosine kinase)
- MTOR (mechanistic target of rapamycin kinase)
- PDK1 (pyruvate dehydrogenase kinase 1)
- RAC1 (Rac family small GTPase 1)
- VAV1 (vav guanine nucleotide exchange factor 1)
